# Dentate Hilum (CA4), Hippocampus

Organism: Homo sapiens
Source: ScType database
Tissue: Hippocampus

Expressed markers (17):
- DRD2 (dopamine receptor D2)
- GAL (galanin and GMAP prepropeptide)
- CNTN6 (contactin 6)
- HPCAL1 (hippocalcin like 1)
- CHGA (chromogranin A)
- CALB2 (calbindin 2)
- RAC3 (Rac family small GTPase 3)
- PRRX1 (paired related homeobox 1)
- GLRA3 (glycine receptor alpha 3)
- VAT1 (vesicle amine transport 1)
- C1QL3 (complement C1q like 3)
- ONECUT2 (one cut homeobox 2)
- RBPMS2 (RNA binding protein, mRNA processing factor 2)
- AJAP1 (adherens junctions associated protein 1)
- CPNE9 (copine family member 9)
- GLP1R (glucagon like peptide 1 receptor)
- GRM8 (glutamate metabotropic receptor 8)
